maintenance of left/right asymmetry
Caenorhabditis elegans, Gene Ontology annotations

The organization process that preserves the asymmetry in an organism's body plan or part of an organism with respect to the left and right halves.

Identifier: GO:0061968
Parent terms: is a pattern specification process
Aspect: biological process
Evidence codes: IMP mutant phenotype

Genes annotated directly (4):
- lsy-12 (Histone acetyltransferase lsy-12): involved in, IMP (occurs in ASE) PMID:20923973
- lin-49 (Protein lin-49): involved in, IMP (occurs in ASE) PMID:20923973
- die-1 (C2H2-type domain-containing protein): involved in, IMP (occurs in ASE) PMID:20923973
- lsy-13 (ING family member lsy-13): involved in, IMP (occurs in ASE) PMID:20923973
